fructose-bisphosphate aldolase activity
Arabidopsis thaliana, Gene Ontology annotations

Catalysis of the reaction: beta-D-fructose 1,6-bisphosphate = D-glyceraldehyde 3-phosphate + dihydroxyacetone phosphate.

Identifier: GO:0004332
Parent terms: is a aldehyde-lyase activity
Aspect: molecular function
Evidence codes: IBA biological aspect of ancestor; IDA direct assay; IEA electronic annotation; ISS sequence or structural similarity; NAS non-traceable author statement

Genes annotated directly (8):
- FBA1 (fructose-bisphosphate aldolase 1): enables, IEA; ISS; IBA; ISS PMID:21782461
- FBA7 (Aldolase superfamily protein): enables, NAS PMID:16797112; IEA; IBA; ISS PMID:21782461
- FBA8 (Aldolase superfamily protein): enables, IEA; IBA; ISS PMID:21782461
- FBA6 (Aldolase superfamily protein): enables, IDA PMID:21782461; IEA; IBA
- FBA2 (fructose-bisphosphate aldolase 2): enables, IEA; ISS; IBA; ISS PMID:21782461
- PDE345 (Aldolase superfamily protein): enables, IEA; ISS; IBA; ISS PMID:21782461
- FBA5 (Aldolase superfamily protein): enables, NAS PMID:16797112; IEA; IBA; ISS PMID:21782461
- FBA4 (Aldolase superfamily protein): enables, IEA; ISS; IBA; ISS PMID:21782461
